Organism: Mus musculus (genes given as human orthologs)
Source: Harmonizome dataset MPO Gene-Phenotype Associations
Set type: phenotype
Association: gene-phenotype associations from phenotyping studies of knockout mice
Measurement: association by various assays depending on phenotype

Genes (27):
IRF8, FLI1, AIRE, CR2, CD72, APOE, TRAF3IP2, CD79B, IGHM, CYLD, FAS, SH3BP2, DLK1, TNFRSF13B, NFKBIB, BCL2L11, EPS15, RGS1, PRKCD, LAIR1, GAPT, TLR8, BIRC3, SIGLEC1, TLR7,
PTPRJ, BCL3

Gene list: increased marginal zone b cell number
greater number of CD23-negative, CD21-positive B cells of the marginal zone of the spleen expressing a B cell receptor usually reactive to bacterial cell wall components or senescent self components such as oxidized-LDL (Mammalian Phenotype Ontology, MP_0008181)
Link: http://www.informatics.jax.org/searches/Phat.cgi?id=MP:0008181
